GOBP_ANTIMICROBIAL_HUMORAL_RESPONSE
Homo sapiens, MSigDB 2026.2.Hs, GO biological process

antimicrobial humoral response

Exact source: GO:0019730

Members (190):
ACOD1 ADM ANG APP AZU1 B2M BPI BPIFA1 CALCA CAMP CCL1 CCL11 CCL13 CCL14 CCL15 CCL16 CCL17 CCL18 CCL19 CCL2 CCL20 CCL21 CCL22 CCL23 CCL24
CCL25 CCL26 CCL27 CCL28 CCL3 CCL3L3 CCL4 CCL4L2 CCL5 CCL7 CCL8 COLEC11 CST9 CST9L CST9LP1 CTSG CX3CL1 CXCL1 CXCL10 CXCL11 CXCL12 CXCL13 CXCL14 CXCL2 CXCL3
CXCL5 CXCL6 CXCL8 CXCL9 DAO DCD DEFA1 DEFA1B DEFA3 DEFA4 DEFA5 DEFA6 DEFB1 DEFB103A DEFB103B DEFB118 DEFB126 DEFB127 DEFB130A DEFB131A DEFB4A DMBT1 ELANE F2 F2RL1
FAM3A FAU FGA FGB GALP GAPDH GATA6 GNLY H2BC10 H2BC11 H2BC12 H2BC12L H2BC13 H2BC14 H2BC15 H2BC17 H2BC18 H2BC19P H2BC21 H2BC26 H2BC3 H2BC4 H2BC5 H2BC6 H2BC7
H2BC8 H2BC9 HAMP HLA-A HLA-E HMGN2 HRG HTN1 HTN3 IGHA1 IGHA2 IGHD IGHE IGHG1 IGHG2 IGHG3 IGHG4 IGHM IGKV3-20 IL17A IL17F IL36RN JCHAIN KLK3 KLK5
KLK7 KNG1 KRT6A LEAP2 LGALS3 LPO LTF LYZ MUC7 NPPB NPY NTS PF4 PF4V1 PGC PGLYRP1 PGLYRP3 PGLYRP4 PI3 PLA2G1B PLA2G6 POMC PPBP PRSS2 PRSS3
PRTN3 RARRES2 REG1A REG1B REG3A REG3G RNASE3 RNASE4 RNASE6 RNASE7 RPL30 RPL39 RPS19 S100A12 S100A7 S100A9 SEMG1 SEMG2 SLC11A1 SLPI SPAG11B SPINK5 SPRR2A STATH TAC1
TF TOR2A TSLP VIP WFDC10A WFDC10B WFDC11 WFDC12 WFDC13 WFDC2 WFDC3 WFDC5 WFDC9 XCL1 XCL2
